Organism: Homo sapiens
Source: Harmonizome dataset GeneRIF Biological Term Annotations
Set type: biological term
Association: gene-biological term associations from literature-supported statements describing functions of genes
Measurement: association by literature curation

Genes (14):
MAVS, IL10, TICAM1, IRF3, BHLHE41, CXCL10, EIF2AK2, IFIH1, TLR3, S100A9, RIPK1, RIGI, DUOX2, S100A8

Set: polyinosinicpolycytidylic
